Organism: Homo sapiens
Source: Harmonizome dataset PFOCR Pathway Figure Associations 2024
Set type: pathway
Association: protein-pathway associations extracted from figures in published literature
Measurement: association by literature curation

Genes (12):
- CXCL6 (C-X-C motif chemokine ligand 6)
- CXCR4 (C-X-C motif chemokine receptor 4)
- CCL1 (C-C motif chemokine ligand 1)
- PTEN (phosphatase and tensin homolog)
- GAL (galanin and GMAP prepropeptide)
- CXCL12 (C-X-C motif chemokine ligand 12)
- CXCR2 (C-X-C motif chemokine receptor 2)
- CCR8 (C-C motif chemokine receptor 8)
- RHO (rhodopsin)
- CCL3 (C-C motif chemokine ligand 3)
- SRC (SRC proto-oncogene, non-receptor tyrosine kinase)
- CCR5 (C-C motif chemokine receptor 5)

Set: PMC11098888__F4
CCL1/CCR8, CCL3/CCR5, CXCL6/CXCR2, and CXCL12/ CXCR4 axes in esophageal squamous cell carcinoma (Pathway Figure Optical Character Recognition, )
Study: PMC11098888
Link: https://pfocr.wikipathways.org/figures/PMC11098888__F4.html
